Transcription factor: TFAP2E (transcription factor AP-2 epsilon)
Species: Homo sapiens
Database: ChEA3 tissue library, ovary
Content: genes co-expressed with the factor in samples of this tissue

Co-expressed genes (300):
RP5-1120P11.4, RP5-1092L12.2, FAM86MP, PPP5D1P, GOLGA2P10, IGHV3OR16-15, FAM170B, RARRES2P7, RPS3P7, SLC4A1APP1, RP11-293D9.2, RP11-325E14.2, KRT8P2, CLDN20, SPATA12, RP11-413E6.2, DSG1, DPH7, TEKTL1, CNN2P10, TRMT112P4, SLC6A2, AC007040.11, RP11-11M20.2, GAS2L1P2,
RP11-1275J23.3, EMX1, ZNHIT1P1, PHF5AP1, E2F3P2, CH17-140K24.8, RP11-629O4.1, DUS4L, PAQR3, ZNF579, CNKSR1, LA16C-60G3.7, RP11-382N13.6, GDF10, TMED10P1, TP73, RNASE7, OR4A17P, KRT8P33, ATF4P1, ATF4P2, ATP5MC2P4, LL22NC03-30E12.11, SP7, RPS12P28,
HMGB4, C16orf90, RP11-142C4.5, RPL7P42, ZFP90, PAICSP4, IGHV3-42, TULP1, RP11-375N9.2, RP11-419C19.3, NPM1P30, RP11-477L16.2, KCNIP3, SMIM21, CTD-2647E9.1, HSPD1P6, RPL23AP52, RP11-552F3.12, RP11-69M1.4, RPL18AP16, RP11-178C3.6, AC097721.1, RP11-367E12.4, PHOX2B, RP11-428O23.1,
KRTAP13-1, RP5-916O11.3, UBE2L5, FAM47A, GLRA4, RPL12P42, BGLAP, SDHCP2, RP11-101E3.5, KRT18P61, THEM5, RP11-603J24.7, MAP2K1, RP11-805F19.4, IGHV7-81, CAAP1, RP11-9E13.4, AC107982.4, AF228730.13, CTC-260E6.12, TRIOBP, ANP32BP3, VDAC1P2, ING2, ZNF428,
CSRNP2, PAX1, PHYKPL, ADAM5, SPATA46, RP11-403F21.4, RP11-294O2.1, HSFY1, ZMYND12, EPM2A, VSIG10L, MNX1, ANXA2P2, RPL6P25, VIT, RPS2P32, RP11-281O15.2, MIIP, FKBP4P8, RAD17P2, FXNP2, RP11-540D14.8, SMPX, TBC1D25, P2RY14,
RP5-1166A24.1, NOTUM, RP11-121C6.4, SGF29, RAB42, GP1BB, SRRM1P3, SIGLEC16, GPR63, ITGA10, RP11-536C10.11, METTL21AP1, OR2D3, RP13-93L13.2, AC011290.5, C22orf46P, ANKRD26P2, CTD-2207O23.12, RGS11, TSPAN17, FRG2MP, MAML1, RP3-423B22.5, RP11-747H12.5, RP11-507M3.1,
CPNE9, RP11-326L9.2, GOLGA2P4, CTC-320C6.1, KLHL8, FUNDC2P4, PGAM1P13, AC004062.2, AC006499.1, UBL5P4, RP11-433C9.3, INPP5K, ZRSR2, CTD-2562G15.2, RPL32P34, ANKRD36P1, CYP4F30P, CHMP7, WASF1P1, CTD-2535P7.1, ARL5AP4, SC22CB-1E7.1, FRG2DP, TUBBP9, RPL32P9,
RP11-81B10.2, RP11-235P11.1, RP11-69H7.4, RP11-365F18.3, SERBP1P3, ST13P3, NPAS1, TRPV3, AP000563.2, RP11-447L10.1, VDAC1P3, C21orf58, RP11-846F4.6, NRBF2P3, OR1AA1P, ARHGEF16, SPDYA, AC092570.3, CNGA2, CTD-2179L22.1, RP11-114H24.4, RP11-24M17.5, CCT4P2, RNF148, CBX3P9,
RGR, PLA2G2F, SYT6, YBX1P2, RP11-1H8.4, RPL31P2, LRRC3B, FAM204BP, NANOGP9, IGHV5-78, LL22NC03-24A12.9, RIMS3, XX-FW81066F1.2, DEFB132, FOXP3, SH3PXD2A, GTF2IP1, RP11-543B16.2, ESYT3, HMGB3P9, EPB41L1, RP11-117N2.2, RP11-460B17.1, RP4-785G19.2, MATCAP1,
SIRPAP1, PPP1R11P1, RP11-692M12.5, RPSAP70, RP5-937E21.8, THAP12P6, NBL1, PFKFB4, LL0XNC01-221F2.2, DLK1, NHLRC1, ZNF883, RP11-462D18.2, RP4-614C10.1, KRT8P14, RP4-566D2.1, IGHV3-60, ACTL6B, AP004290.1, HPGDS, LYG1, SETBP1, KNOP1P2, RP11-474N8.9, RP3-337H4.6,
MAST2, PCDH12, RP11-426L16.10, HNRNPRP1, SOCS5P4, HCG4B, MYL5, PPM1F, SMPD4P1, RP11-12A20.10, SURF2, PRSS35, OR1J1, GOLGA2P9, CMIP, DNAJA3, YPEL5P1, SLC25A28, DHX34, OR10Q2P, ARID3B, NFKBID, RP11-15E1.4, RSPO1, VSIG8,
UBOX5, TINCR, HAUS6P3, BAG4, ACTL7B, RPL29P33, RP11-571F15.2, RP11-526D8.11, TUBA3C, CREB5, BTBD6P1, RP11-159H10.1, FGF20, NRBF2P5, SH3GL1P2, TUBB6, NBPF2P, SPATA33, UHRF2P1, RP11-436M15.1, LL0XNC01-131B10.2, ZDHHC12, TEN1-CDK3, SMARCB1, KRT8P32
